response to oxygen-glucose deprivation
Homo sapiens, Gene Ontology annotations

Any process that results in a change in state or activity of a cell or an organism (in terms of movement, secretion, enzyme production, gene expression, etc.) as a result of the deprivation of oxygen and glucose.

Identifier: GO:0090649
Synonyms: response to OGD
Parent terms: is a response to nutrient levels; is a response to decreased oxygen levels
Child terms with annotated genes: cellular response to oxygen-glucose deprivation (4)
Aspect: biological process
Evidence codes: IEA electronic annotation

Genes annotated directly (3):
- BNIP1 (BCL2 interacting protein 1): involved in, IEA
- BNIP3 (BCL2 interacting protein 3): involved in, IEA
- NPPC (natriuretic peptide C): involved in, IEA

Further genes annotated to more specific terms (4):
- DRAM1 (DNA damage regulated autophagy modulator 1)
- BECN1 (beclin 1)
- INHBA (inhibin subunit beta A)
- MAP1LC3A (microtubule associated protein 1 light chain 3 alpha)
